Organism: Drosophila melanogaster
Source: Gene Ontology annotations
Aspect: biological process
Evidence codes: IBA biological aspect of ancestor

Genes annotated directly (1):
- Ttc26 (Tetratricopeptide repeat domain 26): involved in, IBA

GO term: intraciliary anterograde transport
The directed movement of large protein complexes along microtubules from the cell body toward the tip of a cilium (also called flagellum), mediated by motor proteins.
Identifier: GO:0035720
Synonyms: intraflagellar anterograde transport
Parent terms: is a intraciliary transport
